Organism: Homo sapiens
Source: Harmonizome dataset GeneSigDB Published Gene Signatures
Set type: PubMedID
Association: gene-PubMedID associations by PubMedID of publication reporting gene signature
Measurement: association by data aggregation

Genes (49):
FAM219A, ITGA2, CCNA2, TOP2A, CENPE, HPRT1, MTFR2, MAD2L1, PRC1, CENPF, CDK1, C1orf21, HMMR, FGD6, ACSL4, FEN1, VEGFC, DARS2, ARG2, MTHFS, CKS1B, DCBLD2, TPMT, PCNA, GJA1,
HAUS1, UBE2T, SLC39A6, RAD51, RFC3, TRIP13, PTHLH, ODC1, PSIP1, SGCB, CCN1, SUSD6, RAB32, CAV1, MRPL3, CTNNAL1, IFI16, MLST8, THBS1, SORL1, DTL, SERPINE2, OAT, ARL4C

Set: 18398820-table5
Study: PMID:18398820
Link: http://genesigdb.org/genesigdb/signaturedetail.jsp?signatureId=18398820-table5
